GO term: DnaB-DnaG complex
Species: Pseudomonas aeruginosa PAO1
Database: Gene Ontology annotations
Description: A protein complex containing homohexameric DnaB helicase, and DnaG (a primase). Facilitates the unwinding of double-stranded DNA and the synthesis of RNA primer sequences during DNA replication and repair in Prokaryotes.
Identifier: GO:1990156
Parent terms: is a DNA helicase complex; part of core primosome complex
Aspect: cellular component
Evidence codes: IBA biological aspect of ancestor

Genes annotated directly (2):
- dnaB (replicative DNA helicase): part of, IBA
- dnaG (DNA primase): part of, IBA
